autosomal recessive intellectual developmental disorder 65
Homo sapiens, Alliance of Genome Resources disease annotations

An autosomal recessive intellectual developmental disorder that has material basis in homozygous or compound heterozygous mutation in the KDM5B gene on chromosome 1q32.

Identifier: DOID:0081226
Synonyms: INTELLECTUAL DISABILITY, AUTOSOMAL RECESSIVE 65; KDM5B-related condition; KDM5B-RELATED DISORDERS; Mental Retardation, Autosomal Recessive 65; MRT65
Parent terms: is a autosomal recessive intellectual developmental disorder
Evidence codes: IAGP association of genotype and phenotype

Associated genes (1):
- KDM5B (lysine demethylase 5B): implicated, IAGP
